hsa-miR-4644
Homo sapiens, ENCORI (starBase), predicted sites supported by Argonaute CLIP-seq

Targets (1261):
AAR2, ABAT, ABCA2, ABCC1, ABCC5, ABCF2, ABHD14B, ABHD2, ABL2, ABLIM1, AC004223.3, AC007192.1, AC009133.6, AC022384.1, AC023055.1, AC055839.2, AC084337.2, AC120057.2, AC144573.1, ACO1, ACOT7, ACTN4, ACVR1B, ADA2, ADAM19,
ADAM22, ADAMTS19, ADAMTS9, ADARB1, ADGRF5, ADGRG1, ADGRL1, ADGRL2, ADIPOR2, ADISSP, ADRB3, AFAP1, AFF4, AGAP3, AGFG1, AGO1, AGO2, AHCYL1, AICDA, AK4, AKR1C2, AL031708.1, AL121758.1, AL136295.1, AL136295.4,
AL139011.2, AL139300.1, AL391628.1, AL441992.2, AL445524.2, AL603832.3, ALCAM, ALDH9A1, AMER1, ANAPC13, ANKFY1, ANKH, ANKRD17, ANKRD34A, ANKRD52, ANTXR1, ANXA2, AP000781.2, AP000944.5, AP1M1, AP3D1, APH1A, APP, APRT, AR,
ARCN1, ARF1, ARF3, ARF4, ARFGEF1, ARHGAP1, ARHGAP17, ARHGAP32, ARHGAP5, ARHGEF6, ARID1A, ARID3B, ARIH1, ARK2C, ARK2N, ARL1, ARL5A, ARPP21, ARRB1, ASAP1, ASIC1, ASPHD1, ASXL1, ASXL2, ATF6,
ATF7, ATG13, ATP2A2, ATP2B1, ATP2B4, ATP5F1B, ATP6AP1, ATP6V0E1, ATP6V1B2, ATP8B1, ATXN1L, ATXN2, ATXN7L3, B4GALT5, BACH1, BAP1, BASP1, BAZ2A, BCAM, BCAT2, BCL2L2, BCL6B, BCL9, BCL9L, BEND3,
BGN, BICD1, BICRAL, BLOC1S6, BMPR2, BNC2, BRCA1, BRK1, BRMS1L, BRPF3, BRWD3, BSN, BTBD7, BTBD9, BTF3L4, BTG1, BTG2, C19orf47, C1D, C1orf216, C2CD2L, C2orf68, C8orf33, CA12, CACNG4,
CACNG7, CALCOCO1, CAMK1, CAMK2A, CAMK2D, CAMK2N1, CAMK4, CANT1, CAPN1, CAPZB, CARD19, CARHSP1, CASC3, CASP2, CBFA2T3, CBL, CBX5, CBX6, CCDC86, CCDC97, CCDC9B, CCND2, CCNL1, CCNL2, CCNYL1,
CCSER2, CD164, CD44, CD46, CD93, CDC14B, CDC25B, CDC42, CDC42BPA, CDC42EP2, CDC42EP3, CDCA7, CDH24, CDK12, CDK2, CDK5R1, CDK6, CEBPB, CEBPZOS, CELF1, CELSR2, CEMIP, CENPO, CENPX, CGA,
CGN, CHAF1A, CHMP7, CIITA, CKAP5, CLASP1, CLASP2, CLCN3, CLCN5, CLCN6, CLDN11, CLIC4, CLSTN1, CLTC, CLVS2, CMTM7, CNIH2, CNNM3, CNNM4, CNOT12, CNOT6L, CNOT7, CNOT9, CNTLN, CNTN2,
COL1A1, COP1, COPS7B, COQ8A, CPA4, CPEB2, CPEB4, CPS1, CPSF2, CPT1A, CRAMP1, CREB3L2, CREB5, CRLF3, CRTAP, CSDC2, CSF1, CSK, CSNK1D, CSNK1G1, CSNK1G3, CSRNP2, CTC1, CTDNEP1, CTDSP2,
CTNS, CXCL8, CXCR4, CYB561, CYB561D1, CYFIP2, CYP26B1, CYREN, DAB2IP, DCAF10, DCAF7, DCBLD1, DDI2, DDX24, DENND2C, DENR, DERL1, DHX8, DICER1, DIPK2B, DIRAS1, DLC1, DLG2, DLG4, DLG5,
DLGAP4, DNAAF10, DNAAF9, DNAJB4, DNAJB6, DNAJC18, DNM1, DNMT1, DOCK5, DPAGT1, DPF2, DPP9, DPY19L1, DPYSL2, DST, DSTYK, DUSP4, DUSP7, DVL3, DYNLL2, DYRK1B, E2F3, EAF1, EDEM1, EFNA5,
EGLN1, EGR1, EIF1, EIF2AK1, EIF4B, EIF4E2, EIF4EBP2, EIF4G1, EIF5A, ELF3, ELK1, ELMO1, ELOVL2, ELP5, EMC10, EMP3, ENAH, ENC1, ENPP5, ENSA, ENTPD1, ENTPD5, EPAS1, EPB41, EPB41L1,
EPB41L4A, EPG5, EPHB2, EPPK1, EPS15L1, ERBB3, ERC1, ERCC3, ERCC6, ESAM, ESRP2, ETV6, EXD2, EXTL3, EYA3, FADD, FADS2, FAIM2, FAM171A1, FAM174C, FAM217B, FAM222B, FAM234B, FAM47E-STBD1, FAM53B,
FAM53C, FAR1, FAT3, FBXL14, FBXL20, FBXL7, FBXO32, FBXO46, FEM1C, FGFR1, FGR, FHIP2B, FIGN, FITM2, FJX1, FKTN, FLOT2, FMNL2, FMNL3, FNDC3B, FOXD2, FOXF2, FOXN3, FOXP4, FOXRED2,
FRK, FRY, FSCN2, FST, FURIN, FXR2, FZD3, FZD4, FZD5, G3BP1, G6PC3, GABARAP, GABPB2, GABRA2, GABRE, GAN, GANAB, GAP43, GARNL3, GAS7, GATAD2B, GBA2, GCN1, GCNT2, GDF11,
GEMIN8, GFOD1, GFPT1, GGA3, GINS1, GIT1, GJB1, GLCE, GLI3, GLUD1, GNA11, GNA13, GNAO1, GNG12, GNG4, GNG7, GNPDA1, GOLGA1, GOLGA3, GOLGA7, GOSR1, GPAT4, GPCPD1, GPR107, GPR37L1,
GPRC5A, GPX3, GRAMD2B, GRB7, GRIA1, GRIA2, GRIN2D, GRWD1, GSK3B, GSTA4, GSTO2, GTF2A1, GTF3C4, GTPBP1, H6PD, HAPSTR1, HCLS1, HDGF, HERC1, HEY2, HHIP, HIC2, HIF1AN, HIPK2, HIVEP1,
HMBOX1, HMGA2, HNF4A, HNRNPA0, HNRNPC, HNRNPUL2, HOOK3, HOXA13, HOXB4, HOXB6, HOXB8, HOXB9, HOXC10, HOXC13, HP1BP3, HPCAL1, HPS5, HS2ST1, HSDL1, HSF4, HSP90AA1, HSPH1, HTD2, HUWE1, ID3,
IER5, IFFO2, IFI44L, IGDCC4, IGF1R, IGF2, IGF2BP1, IGF2BP2, IGF2R, IGFBP5, IGFBP7, IGSF8, IKZF4, IL18BP, IL19, IL1B, ILK, ILRUN, INO80D, INPP5K, INSIG1, INSR, INTS5, IP6K1, IPO4,
IPO5, IQGAP1, IQSEC2, IRF4, IRS2, IRS4, ISY1, ITGA1, ITGA2, ITGA4, ITGB5, ITM2C, ITPRIP, IVNS1ABP, JADE2, JAGN1, JOSD1, JPH4, KANK2, KAT6A, KAT7, KAZN, KCNAB2, KCNC1, KCNN3,
KCTD15, KDELR1, KDM2A, KDM3B, KDM5C, KDSR, KHNYN, KIF1B, KIRREL1, KLC1, KLC2, KLF2, KLF7, KLHDC4, KLHL3, KLHL31, KMT2A, KMT2D, KNOP1, KPNA6, KREMEN1, KRT80, KSR2, LAMC2, LAMTOR1,
LARP1, LASP1, LCOR, LDAH, LDLR, LGALS8, LIF, LIFR, LIX1L, LLGL2, LMBR1, LMBR1L, LMO7, LMTK2, LNPEP, LPCAT3, LPP, LRATD1, LRP10, LTBP2, LUZP1, LYN, LZTFL1, MADD, MAF,
MAL2, MALL, MAML1, MAMLD1, MAN1A2, MAP1A, MAP1B, MAP2K7, MAP3K20, MAP4K4, MAPK11, MAPK1IP1L, MAPKAPK2, MAPRE1, MAPRE2, MARCHF6, MARCKSL1, MARK2, MAST4, MAT2A, MAU2, MAZ, MBD3, MBD6, MCFD2,
MCUR1, MDM2, MEAK7, MECP2, MED1, MED13L, MEF2C, MEF2D, MEPCE, METAP1, MEX3A, MGAT1, MGRN1, MICAL2, MICAL3, MIEF1, MIER3, MIMS1, MINK1, MKRN1, MKX, MLEC, MLF2, MLLT11, MLLT6,
MLXIP, MMRN2, MNT, MOB3A, MOB3B, MOCS2, MORC4, MPPED2, MPZL1, MPZL2, MRE11, MRPL34, MRPL48, MRPL49, MRPS21, MRTFA, MRTFB, MS4A1, MSI1, MSI2, MSL1, MSX2, MTCL2, MTMR4, MTMR9,
MTPN, MTRR, MTSS2, MUC3A, MXD1, MYADM, MYBL1, MYCT1, MYLK, MYO18A, MYSM1, N4BP1, NAA10, NAA25, NAA40, NACC1, NAMPT, NAPA, NAT9, NAV1, NCAPH, NCBP2, NCBP3, NCOA2, NCOA3,
NCOA5, NDRG1, NDST1, NDUFA10, NEK6, NEU3, NEURL1B, NFAT5, NFATC2IP, NFATC3, NFIA, NFIC, NFIX, NHLRC2, NHLRC3, NHSL1, NHSL3, NIBAN1, NIPAL2, NKX3-1, NLGN2, NOL12, NOL4L, NOTCH2, NOVA2,
NPNT, NPTN, NPTX1, NR2F2, NR2F6, NR4A2, NR6A1, NRF1, NRP1, NSD2, NT5E, NUDT16, NUP188, NUP50, NXF1, NYNRIN, OAS3, ONECUT2, OPCML, ORAI1, OS9, OSBP2, OTUD3, OTUD4, OXCT1,
P3H2, PABIR2, PABPC1, PABPC4L, PAK2, PAK6, PALM2AKAP2, PAM, PARP9, PATL1, PATZ1, PAX9, PBX1, PCBP2, PCBP4, PCDH1, PCDH10, PCDH18, PCDHA1, PCDHA10, PCDHA11, PCDHA12, PCDHA13, PCDHA2, PCDHA3,
PCDHA4, PCDHA5, PCDHA6, PCDHA7, PCDHA8, PCDHA9, PCDHAC1, PCDHAC2, PCGF2, PCK2, PCYT2, PDCD6IP, PDE1C, PDE3A, PDE4A, PDHB, PDPR, PDXK, PEG3, PELP1, PEX19, PEX5, PFKFB3, PGAP4, PHC1,
PHC2, PHC3, PHF12, PHF19, PHF21A, PHYHIP, PHYKPL, PIANP, PIAS3, PIK3R2, PIK3R5, PIM1, PIP4K2A, PIP4K2C, PITPNA, PITPNC1, PJA2, PKM, PKMYT1, PKP4, PLA2R1, PLAGL2, PLBD2, PLD3, PLEC,
PLEKHB1, PLEKHG2, PLEKHO2, PLPP3, PLPP6, PLPPR2, PLS3, PLXNA1, PLXNA2, PMF1, PNMA2, PNMA6A, POGK, POLE3, POLK, POLR2A, POMT2, POPDC1, POPDC2, POU2F1, POU2F2, POU3F3, PPARA, PPM1A, PPM1F,
PPM1L, PPP1R13L, PPP1R3B, PPP2R1B, PPP2R5D, PPP4R3A, PPP6C, PPP6R1, PRDM2, PRELID3B, PREPL, PRKAB2, PRKACB, PRKAR1A, PRKAR2A, PRKAR2B, PRMT2IP, PRMT6, PROSER3, PROX1, PRR13, PRR14L, PRRT2, PRRX1, PSD3,
PSMC5, PSMD11, PSMD13, PSME3, PSME4, PSMF1, PTEN, PTGFRN, PTGR3, PTK2B, PTMS, PTP4A2, PTPN11, PTPN13, PTPRA, PTPRE, PTPRG, PTPRZ1, PVR, PXN, QKI, RAB11FIP1, RAB11FIP5, RAB14, RAB1B,
RAB30, RAB33B, RAB35, RAB3B, RAB3D, RAB40C, RAB6A, RAB6B, RAB7A, RAB8A, RAE1, RALB, RALGAPA2, RALGAPB, RALGPS2, RAMAC, RANBP10, RAP2C, RAPGEF1, RAPH1, RASSF8, RBBP4, RBBP5, RBFOX2, RBM12B,
RBM15B, RBM20, RBM23, RBM33, RBM47, RBM5, RBMS1, RBP4, RBPMS, REEP1, REG1A, RELA, RERE, RFFL, RFX4, RGS7BP, RHBDD1, RHOA, RHOC, RHOT1, RHOU, RICTOR, RIMOC1, RIMS4, RLIM,
RMDN3, RMI2, RMND5A, RNF144A, RNF169, RNF20, RNF213, RNF220, RNF24, RNF26, RNF38, RNMT, ROCK2, RPP14, RPRD1A, RPRD1B, RPRD2, RPS23, RPS6KC1, RREB1, RRP1B, RRP7A, RSBN1, RSF1, RSU1,
RTL6, RTN3, RTN4RL2, RUFY2, RUNX1T1, SACK1G, SALL2, SAMD4B, SAMD9L, SARNP, SCAMP2, SCAMP5, SCARA3, SCARB1, SCD, SCLT1, SCN3B, SCRN1, SDC3, SDC4, SDF2, SEC22A, SEC62, SEL1L, SELENOF,
SELENON, SENP5, SEPTIN8, SERF2, SERPING1, SESN2, SESN3, SET, SETBP1, SETD1B, SETD5, SETD7, SF1, SGMS1, SH3PXD2B, SHC1, SHROOM3, SIK1, SIK3, SIMC1, SIN3A, SIPA1L1, SIPA1L3, SIRPA, SIX1,
SLAIN2, SLC16A2, SLC22A23, SLC25A28, SLC25A44, SLC26A2, SLC29A1, SLC30A7, SLC36A1, SLC38A1, SLC39A14, SLC43A3, SLC4A10, SLC67A2, SLC6A11, SLC6A6, SLC6A8, SLC6A9, SLC7A1, SLC7A11, SLC7A5, SLC9A6, SLCO5A1, SMAD3, SMARCC2,
SMCHD1, SMG1, SMG5, SMG7, SMOC1, SMU1, SNRNP70, SNTB2, SNX12, SNX19, SNX27, SNX30, SOCS3, SORL1, SORT1, SOX12, SOX13, SOX6, SP2, SP4, SP9, SPATA2, SPATS2, SPHK2, SPIRE1,
SPOUT1, SPTBN1, SREBF2, SRF, SRGAP1, SRI, SRRM1, SRRM2, SRXN1, SSBP2, SSBP3, SSH2, SSR1, ST3GAL1, ST6GAL1, STAM2, STARD13, STARD4, STAT1, STAU1, STBD1, STIM1, STK25, STK40, STRADA,
STRN, STX3, STX6, STXBP4, SUGP2, SUMF2, SUN2, SUPT6H, SUZ12, SYMPK, SYNE3, SYNGR3, SYNJ1, SYNPO, SYP, SYPL1, TAF5L, TAF8, TAGLN2, TANC2, TATDN2, TBC1D13, TBC1D16, TBC1D2B, TBC1D5,
TBL1X, TBX3, TCAF1, TCF12, TCN2, TCP1, TEAD1, TEF, TFDP1, TGFBI, TGFBRAP1, TGIF2, TGOLN2, THUMPD1, THY1, TIMM10B, TIPE1, TJP1, TLE3, TLK1, TLNRD1, TM9SF1, TMBIM6, TMCC3, TMED4,
TMED5, TMED8, TMEM106B, TMEM127, TMEM164, TMEM167A, TMEM185B, TMEM214, TMEM223, TMEM250, TMEM98, TMOD3, TMT1B, TNFRSF21, TNKS2, TNPO3, TNRC6B, TNS1, TOB1, TOM1L2, TOX3, TP53, TP53I11, TPM3, TRAM2,
TRAPPC1, TRAPPC10, TRAPPC13, TRIM14, TRIM35, TRIM44, TRIM5, TRIM71, TRIOBP, TSC22D1, TSC22D2, TSC22D4, TSEN15, TSHZ1, TSPAN14, TSPYL2, TSR1, TTBK2, TTC28, TTC5, TTYH3, TUB, TUBGCP3, UAP1L1, UBE2D4,
UBE2E2, UBE2E3, UBE2H, UBE2QL1, UBIAD1, UBN1, UBP1, UBQLN4, UBR4, UBXN7, UHMK1, UNC5B, URM1, USB1, USF3, USP2, USP22, USP3, USP36, USP6NL, VAMP2, VANGL1, VANGL2, VAT1, VAT1L,
VCF1, VDR, VEGFA, VEPH1, VEZF1, VGLL3, VLDLR, VPS13D, WASF3, WDR7, WNK1, WNK2, WSB2, XIAP, XPO4, XYLB, YLPM1, YTHDC2, YWHAG, YWHAQ, YWHAZ, Z83844.1, ZBED6, ZBTB34, ZBTB38,
ZBTB39, ZBTB5, ZBTB7A, ZC3H11A, ZC3HAV1, ZCCHC14, ZCCHC3, ZDHHC9, ZFHX4, ZMIZ1, ZMYM3, ZNF2, ZNF236, ZNF264, ZNF292, ZNF37A, ZNF384, ZNF385A, ZNF395, ZNF444, ZNF516, ZNF561, ZNF589, ZNF592, ZNF605,
ZNF618, ZNF620, ZNF652, ZNF687, ZNF703, ZNF704, ZNF706, ZNF831, ZNFX1, ZNRD2, ZXDB
